organic anion transport (GO:0015711)
Saccharomyces cerevisiae, YeastEnrichr library GO Biological Process 2018

Set type: genes annotated to a Gene Ontology biological process

Genes (35):
- ANT1 (Ant1p)
- CSR1 (Csr1p)
- FLC1 (flavin adenine dinucleotide transporter)
- FLC2 (flavin adenine dinucleotide transporter FLC2)
- FLC3 (putative flavin adenine dinucleotide transporter)
- FLX1 (flavin adenine dinucleotide transporter FLX1)
- GIT1 (Git1p)
- HUT1 (UDP-galactose transporter HUT1)
- JEN1 (monocarboxylate/H+ symporter)
- LEU5 (coenzyme A transporter)
- MCD4 (mannose-ethanolamine phosphotransferase MCD4)
- MCH5 (riboflavin transporter)
- MDM10 (Mdm10p)
- MDM12 (ERMES complex subunit MDM12)
- MDM34 (ERMES complex subunit MDM34)
- MDM35 (Mdm35p)
- MMM1 (ERMES complex subunit MMM1)
- MRX21 (Mrx21p)
- MTM1 (Mtm1p)
- PDR16 (phosphatidylinositol transporter)
- PDR17 (phosphatidylinositol transporter)
- PET9 (ADP/ATP carrier protein PET9)
- PHO91 (Pho91p)
- SAL1 (Ca(2+)-binding ATP:ADP antiporter SAL1)
- SAM37 (SAM complex subunit SAM37)
- SEC14 (phosphatidylinositol/phosphatidylcholine transfer protein SEC14)
- SFH5 (Sfh5p)
- TNA1 (Tna1p)
- TPC1 (thiamine transporter TPC1)
- UPS1 (Ups1p)
- UPS2 (Ups2p)
- UPS3 (Ups3p)
- YEA4 (Yea4p)
- YMD8 (Ymd8p)
- YPR003C (uncharacterized protein)
